Organism: Homo sapiens
Source: Harmonizome dataset HMDB Metabolites of Enzymes
Set type: metabolite
Association: protein-metabolite associations by manual literature curation
Measurement: association by literature curation

Genes (34):
- APOA1 (apolipoprotein A1)
- APOA4 (apolipoprotein A4)
- APOA5 (apolipoprotein A5)
- APOB (apolipoprotein B)
- APOC3 (apolipoprotein C3)
- APOE (apolipoprotein E)
- CD36 (CD36 molecule (CD36 blood group))
- CEL (carboxyl ester lipase)
- CES1 (carboxylesterase 1)
- CETP (cholesteryl ester transfer protein)
- CPT1A (carnitine palmitoyltransferase 1A)
- CPT1B (carnitine palmitoyltransferase 1B)
- CPT2 (carnitine palmitoyltransferase 2)
- DGAT1 (diacylglycerol O-acyltransferase 1)
- DGAT2 (diacylglycerol O-acyltransferase 2)
- LIPA (lipase A, lysosomal acid type)
- LIPC (lipase C, hepatic type)
- LIPE (lipase E, hormone sensitive type)
- LIPF (lipase F, gastric type)
- LIPG (lipase G, endothelial type)
- LPL (lipoprotein lipase)
- MGLL (monoglyceride lipase)
- MOGAT1 (monoacylglycerol O-acyltransferase 1)
- MOGAT2 (monoacylglycerol O-acyltransferase 2)
- MOGAT3 (monoacylglycerol O-acyltransferase 3)
- MTTP (microsomal triglyceride transfer protein)
- P4HB (prolyl 4-hydroxylase subunit beta)
- PLB1 (phospholipase B1)
- PNLIP (pancreatic lipase)
- PNLIPRP1 (pancreatic lipase related protein 1)
- PNLIPRP2 (pancreatic lipase related protein 2 (gene/pseudogene))
- PNPLA3 (patatin like domain 3, 1-acylglycerol-3-phosphate O-acyltransferase)
- PNPLA4 (patatin like domain 4, phospholipase and triacylglycerol lipase)
- SLC27A1 (solute carrier family 27 member 1)

Gene set: TG(22:5(7Z,10Z,13Z,16Z,19Z)/18:4(6Z,9Z,12Z,15Z)/o-18:0)
Link: http://www.hmdb.ca/metabolites/HMDB55878
